maturation of LSU-rRNA from tricistronic rRNA transcript (SSU-rRNA, 5.8S rRNA, LSU-rRNA) (GO:0000463)
Saccharomyces cerevisiae, YeastEnrichr library GO Biological Process 2018

Set type: genes annotated to a Gene Ontology biological process

Genes (45):
- BRX1 (ribosome biogenesis protein BRX1)
- DBP10 (ATP-dependent RNA helicase DBP10)
- DBP3 (RNA-dependent ATPase DBP3)
- DBP6 (putative ATP-dependent RNA helicase DBP6)
- DBP7 (putative ATP-dependent RNA helicase)
- DBP9 (ATP-dependent DNA/RNA helicase)
- ERB1 (ribosome biogenesis protein ERB1)
- GRC3 (polynucleotide 5'-hydroxyl-kinase)
- HAS1 (ATP-dependent RNA helicase HAS1)
- HIT1 (Hit1p)
- IPI1 (Ipi1p)
- LAS1 (rRNA-processing protein LAS1)
- MAK11 (Mak11p)
- MAK16 (ribosome biosynthesis protein MAK16)
- MAK5 (ATP-dependent RNA helicase)
- NIP7 (ribosome biosynthesis protein NIP7)
- NOP12 (rRNA-processing protein NOP12)
- NOP2 (rRNA (cytosine-C5-)-methyltransferase NOP2)
- NOP4 (mRNA-binding ribosome biosynthesis protein NOP4)
- NOP53 (Nop53p)
- NOP7 (mRNA-binding ribosome synthesis protein NOP7)
- NOP8 (Nop8p)
- NSA2 (rRNA-processing protein NSA2)
- NUG1 (RNA-binding GTPase NUG1)
- PRP43 (DEAH-box ATP-dependent RNA helicase PRP43)
- RAI1 (decapping nuclease)
- RAT1 (ssRNA exonuclease RAT1)
- RLP7 (Rlp7p)
- RPF1 (rRNA-binding ribosome biosynthesis protein RPF1)
- RPF2 (rRNA-binding ribosome biosynthesis protein RPF2)
- RPL17A (60S ribosomal protein uL22 RPL17A)
- RPL17B (60S ribosomal protein uL22 RPL17B)
- RPL35A (60S ribosomal protein uL29 RPL35A)
- RPL35B (60S ribosomal protein uL29 RPL35B)
- RPL37A (60S ribosomal protein eL37 RPL37A)
- RPL37B (60S ribosomal protein eL37 RPL37B)
- RPL7A (60S ribosomal protein uL30 RPL7A)
- RPL7B (60S ribosomal protein uL30 RPL7B)
- RRP15 (rRNA-processing protein RRP15)
- RRP5 (Rrp5p)
- SPB1 (27S pre-rRNA (guanosine2922-2'-O)-methyltransferase)
- SSF1 (rRNA-binding ribosome biosynthesis protein)
- TIF6 (translation initiation factor 6)
- TOM1 (E3 ubiquitin-protein ligase TOM1)
- URB1 (Urb1p)
